Neutrophil Elastase Inhibitor
Homo sapiens, Probes & Drugs

Targets (4):
- CTRB1 (chymotrypsinogen B1): biochemical pActivity 7.18
- ELANE (elastase, neutrophil expressed): biochemical pActivity 8.15
- F2 (coagulation factor II, thrombin): biochemical pActivity 5.72
- PLAU (plasminogen activator, urokinase): biochemical pActivity 5.18
